Structure: germarium region 2
Species: Drosophila melanogaster
Database: Alliance of Genome Resources curated wild-type expression
Description: Large middle portion of the germarium that contains 16-cell cysts.
Identifier: FBbt:00004869
Parent terms: is a portion of tissue; is a female-specific anatomical entity; part of germarium
Child terms with annotated genes: germarium region 2a (23); germarium region 2b (31)

Genes expressed here (29):
- kek1 (kekkon 1): (oogenesis, in situ reporter) PMID:10102272
- arm (armadillo): (oogenesis, immunohistochemistry) PMID:19962374
- aPKC (atypical protein kinase C): (oogenesis, immunohistochemistry) PMID:19962374
- orb2 (orb2): (oogenesis stage S1, RNA in situ) PMID:21900268
- spoon (spoonbill): (oogenesis, immunohistochemistry) PMID:21983075
- yem (yemanuclein): (adult stage, in situ reporter) PMID:9431807; (oogenesis, RNA in situ) PMID:9431807; 2 more
- Fas3 (Fasciclin 3): (oogenesis, in situ reporter); (adult stage, in situ reporter)
- bam (bag of marbles): (adult stage, in situ reporter) PMID:22645327; (oogenesis, in situ reporter) PMID:22645327
- CG1631 (uncharacterized protein): (oogenesis, in situ reporter) PMID:12324946; (adult stage, in situ reporter) PMID:12324946
- Nup154 (Nucleoporin 154kD): (oogenesis, RNA in situ) PMID:11061421
- hts (hu li tai shao): (oogenesis, northern) PMID:1340461; (oogenesis, RNA in situ) PMID:1340461; 2 more
- btz (barentsz): (adult stage, immunohistochemistry) PMID:11481346
- N (Notch): (adult stage, immunohistochemistry) PMID:8462854; (oogenesis, immunohistochemistry) PMID:8462854
- lin-52 (lin-52): (adult stage, RNA in situ) PMID:21570388
- Snr1 (Snf5-related 1): (third instar larval stage, immunohistochemistry) PMID:12645932
- par-6 (par-6): (oogenesis, immunohistochemistry) PMID:19962374
- Lasp (lasp): (oogenesis, immunohistochemistry) PMID:19036801
- otu (ovarian tumor): (adult stage, immunohistochemistry) PMID:7851643; (oogenesis, immunohistochemistry) PMID:7851643
- Wnt4 (Wnt oncogene analog 4): (adult stage, immunohistochemistry) PMID:11970894
- mei-W68 (meiotic W68): (adult stage, northern) PMID:9744869
- CycG (Cyclin G): (oogenesis, RNA in situ) PMID:22976300; (adult stage, RNA in situ) PMID:22976300
- nanos (nanos): (oogenesis, immunohistochemistry) PMID:9435288; (adult stage, immunohistochemistry) PMID:9435288
- Delta (delta): (adult stage, immunohistochemistry) PMID:8462854; (oogenesis, immunohistochemistry) PMID:8462854
- da (daughterless): (oogenesis, immunohistochemistry) PMID:8149916
- RNaseZ (Ribonuclease Z): (adult stage, in situ reporter) PMID:23867108; (oogenesis, in situ reporter) PMID:23867108
- grk (gurken): (oogenesis, RNA in situ) PMID:22976300; (adult stage, RNA in situ) PMID:22976300
- fu (fused): (adult stage, RNA in situ) PMID:12163413; (adult stage, immunohistochemistry) PMID:12163413
- Lis-1 (Lissencephaly-1): (oogenesis, RNA in situ) PMID:10993674
- shg (shotgun): (oogenesis, immunohistochemistry) PMID:19962374

Further genes annotated to more specific terms (38):
bic, BicC, bru1, capu, cup, CycE, dany, dap, DCTN1-p150, egh, egl, Eip75B, fng, gcl, His2Av, Hsp83, if, LanA, Mettl3, mew, mio, mys, Nost, orb, osk,
park, Pdi, piwi, psq, Rbp9, shu, su(Hw), Syx1A, TER94, toc, tos, trem, trol
